# positive regulation of protein localization to endoplasmic reticulum (GO:1905552)

Organism: Homo sapiens
Source: miEAA, GO Annotations indirect mature

microRNAs (101):
hsa-miR-4638-3p hsa-miR-3191-5p hsa-miR-195-5p hsa-miR-15a-5p hsa-miR-496 hsa-miR-646 hsa-miR-1272 hsa-miR-133b hsa-miR-409-3p hsa-miR-193b-3p hsa-miR-605-5p hsa-miR-378d hsa-miR-4689 hsa-miR-4426 hsa-miR-30c-5p hsa-miR-451a hsa-miR-3148 hsa-miR-185-5p hsa-miR-6866-3p hsa-miR-497-5p hsa-miR-199a-3p hsa-miR-376c-3p hsa-miR-6764-3p hsa-miR-330-5p hsa-miR-378a-3p
hsa-miR-125a-5p hsa-miR-148b-3p hsa-miR-138-5p hsa-miR-4330 hsa-miR-378h hsa-miR-7110-3p hsa-miR-15b-5p hsa-miR-503-5p hsa-miR-4647 hsa-miR-184 hsa-miR-302a-3p hsa-miR-637 hsa-miR-338-5p hsa-miR-149-3p hsa-miR-22-3p hsa-miR-4524a-5p hsa-miR-34a-5p hsa-miR-6873-3p hsa-miR-196b-5p hsa-miR-100-5p hsa-miR-494-3p hsa-miR-4643 hsa-miR-19a-3p hsa-miR-105-5p hsa-miR-302c-3p
hsa-miR-125b-5p hsa-miR-206 hsa-miR-320a-3p hsa-miR-340-5p hsa-miR-625-3p hsa-miR-4524b-5p hsa-miR-382-3p hsa-miR-378b hsa-miR-33a-5p hsa-miR-302d-3p hsa-miR-6838-5p hsa-miR-155-5p hsa-miR-365b-3p hsa-miR-16-5p hsa-miR-4757-3p hsa-miR-10b-5p hsa-miR-542-3p hsa-miR-654-3p hsa-miR-378i hsa-miR-27a-5p hsa-miR-6503-3p hsa-miR-192-5p hsa-miR-708-5p hsa-miR-143-3p hsa-miR-4742-3p
hsa-miR-188-5p hsa-miR-424-5p hsa-miR-518c-5p hsa-miR-126-3p hsa-miR-4662b hsa-miR-302b-3p hsa-miR-365a-3p hsa-miR-4496 hsa-miR-185-3p hsa-miR-6824-3p hsa-miR-6817-3p hsa-miR-99a-5p hsa-miR-326 hsa-miR-495-3p hsa-miR-378c hsa-miR-26b-5p hsa-miR-192-3p hsa-miR-422a hsa-miR-374b-5p hsa-miR-101-3p hsa-miR-92a-3p hsa-miR-378e hsa-miR-132-3p hsa-miR-183-5p hsa-miR-378f
hsa-miR-21-5p
